# NRL (neural retina leucine zipper)

Organism: Homo sapiens
Source: ChEA3 tissue library, circulatory
Content: genes co-expressed with the factor in samples of this tissue

Co-expressed genes (300):
DNTTIP1, ATXN7L2, KPTN, NOC4L, MRPS2, MRPL12, ADRM1, UCK1, SMARCB1, EMC9, RALY, DDX28, CCDC22, ADISSP, MRPL49, SMYD5, NSFL1C, RPL8, HSPBP1, MCAT, CNPPD1, GALR2, ZNF408, MRPL37, PFN1,
HSD11B2, RHBDD2, DCTPP1, GPATCH3, YJU2, PUF60, GEMIN8P4, SPOUT1, MRPL4, C19orf48P, BCL2L12, RBM42, POLR2E, BRMS1, ECE2, ZNF593, ACD, F12, MRPL38, SF3B4, AURKAIP1, UBE2J2, CTNNBL1, RRP9, HOXB9,
BYSL, DOHH, PRPF19, MRPL28, CCDC124, FAM174C, DGCR6L, ZNF777, MYG1, NUDC, GRK6, PDRG1, SUV39H1, MECR, DPH2, BOP1, REEP4, DDX54, MRM3, RRP1, TMEM222, POLD2, INTS11, PTPA, POLDIP2,
HRAS, TRMT61A, RCE1, PMVK, DECR2, SAC3D1, RPS2, CHMP1A, ATAD3A, PEMT, HSD17B10, ARF5, TOMM40, KCTD14, U2AF2, ROPN1L, WRAP53, PRR22, TRAP1, ERI3, VPS4A, RNF126, POC1A, PAFAH1B3, OTUB1,
TEAD4, EXOSC5, CCNO, SLC25A39, RPUSD1, IRAK1, DTNBP1, CLYBL, FAM209A, ZNF296, TUFM, DUSP9, TTC9B, PSMF1, ITPA, EIF6, CNFN, GPKOW, PES1, MRPL11, TRAIP, FAM86C1P, NOB1, SNX8, TEDC2,
VARS1, PDCD2L, PSCA, KATNB1, WDR5, CIB2, CYREN, C1GALT1C1L, RTN4R, BSG, IDH3B, CD320, PRELID1, MAD2L2, TUBG1, AAR2, CITED4, STRA13, NRG2, MRPS34, NOL12, SPDYE17, ECHS1, GFER, ATP5F1D,
SCAMP3, MBLAC1, UBAC1, TIGD3, CCDC137, TACO1, SNX11, PRPF6, UQCRC1, NOC2L, CIZ1, AIFM1, ACTR5, PEX14, RHOD, RHOV, NABP2, LAS1L, RP11-475I24.9, TAF6, DLL3, DNAAF3, SNRPB, NOP2, H2AX,
RNPS1, PHB1, MLST8, C19orf47, PPCDC, NDUFS3, DYNC2I2, INTS15, CORT, TELO2, AC007325.4, CYC1, PKMYT1, CLUH, HMCES, SLC25A10, GNB2, TMEM52, TAF6L, UBA1, RITA1, MT2A, CCDC86, ITPKA, NCAPH2,
BP-2171C21.4, LRFN1, WASH7P, UTP4, FN3KRP, YDJC, EOLA2, MSRB1, SDF2L1, TMUB1, PEX16, GPR3, FPGS, RPS6KB2, TK1, VPREB3, BCL7B, SART1, FAM222A, SYS1-DBNDD2, RIBC1, SMPD4, CDT1, SGTA, PQBP1,
MRGBP, RHEBL1, LAGE3, VARS2, AHCY, SSRP1, ADM5, TRAPPC2L, NELFCD, MRPS15, CMTM3, CAPNS1, SLC66A1, PSMC3, EEFSEC, CDRT15P10, NDUFB11, TOMM34, FOXRED1, AUP1, ATP6V0E2, NELFB, COPS3, ZNF511, GET4,
KLF14, FBXO17, CHRM4, STK11IP, FAHD2CP, TSEN54, TMEM160, OR2B6, SIRT6, SSNA1, SF3A1, SLC39A3, TMEM11, KRT18, MRPS12, DEF8, PTGES2, GJB3, ECI1, COQ9, KTI12, PSMD3, PPFIA3, UBE2S, GPRIN1,
PRMT5, KISS1R, CRYBG2, MIIP, MDH2, PAM16, RELB, MVK, GLTPD2, PAXX, TRIM28, ZDHHC18, GSS, PRPF31, HINT2, RPUSD3, TUBB4B, H2AB3, NSMF, THAP4, SPSB2, H1-10, CAMSAP3, ARHGAP39, EBI3
